NONHSAG044781
Homo sapiens, miEAA, NPInter mature

microRNAs (2):
- hsa-miR-139-3p
- hsa-miR-221-3p
